Organism: Homo sapiens
Source: Enrichr library Rummagene signatures
Set type: gene sets mined from supplementary tables of open-access papers
Resource: https://rummagene.com/

Labelled down (11):
AGER, AP1G2, COL4A3, COL7A1, CROCC, LENG8, MATCAP1, MST1, MST1L, TARBP1, ZMYND19

Set: PMC8329233-41598 2021 95122 MOESM10 ESM.xlsx-Macula - Early VS Normal-Macula Retina Down-Regulated Early AMD VS Normal
Study: PMC8329233
